Organism: Homo sapiens
Source: Harmonizome dataset Reactome Pathways 2014
Set type: pathway

Genes (49):
LSM6 PATL1 EDC3 EXOSC4 CNOT1 EDC4 DCP1A CNOT12 DDX6 DCP1B LSM3 CNOT8 XRN1 EXOSC9 CNOT11 EXOSC2 EIF4G1 PAN2 EIF4E EXOSC8 EIF4A2 EIF4B EXOSC7 CNOT6L PABPC1
PARN LSM2 DCPS EIF4A1 PAIP1 CNOT6 CNOT10 EIF4A3 EXOSC6 CNOT4 DCP2 LSM1 DIS3 CNOT2 PAN3 CNOT7 EXOSC5 LSM4 EXOSC1 CNOT9 CNOT3 LSM7 LSM5 EXOSC3

Set: Deadenylation-dependent mRNA decay
A major pathway of degradation of nuclear-transcribed mRNAs that proceeds through a series of ordered steps that includes poly(A) tail shortening and that can regulate mRNA stability. (Gene Ontology, GO_0000288)
Link: http://www.reactome.org/PathwayBrowser/#/R-HSA-429914
